Gene set: 3',5'-cyclic-GMP phosphodiesterase activity
Species: Homo sapiens
Database: Harmonizome dataset GO Molecular Function Annotations 2023
Description: Catalysis of the reaction: guanosine 3',5'-cyclic phosphate + H2O = guanosine 5'-phosphate. (Gene Ontology, GO_0047555)
Link: http://amigo.geneontology.org/amigo/term/GO:0047555
Set type: molecular function
Association: gene-molecular function associations from curated gene annotations
Measurement: association by literature curation

Genes (8):
- PDE1A (phosphodiesterase 1A)
- PDE1B (phosphodiesterase 1B)
- PDE1C (phosphodiesterase 1C)
- PDE2A (phosphodiesterase 2A)
- PDE3A (phosphodiesterase 3A)
- PDE5A (phosphodiesterase 5A)
- PDE8A (phosphodiesterase 8A)
- PDE9A (phosphodiesterase 9A)
